# microcephaly 11, primary, autosomal recessive

Organism: Homo sapiens
Source: GenCC gene-disease validity submissions

Genes (1):
- PHC1 (polyhomeotic homolog 1): limited (autosomal recessive, Labcorp Genetics (formerly Invitae)) PMID:16024804 PMID:19749760; limited (autosomal recessive, G2P) PMID:23418308; moderate (autosomal recessive, PanelApp Australia) PMID:23418308

Identifier: MONDO:0014173
